Synaptic term: synaptic cleft
Species: Homo sapiens
Database: SynGO
GO term: GO:0043083

Annotated genes (14):
- ACHE (acetylcholinesterase (Yt blood group)): PMID 26820598 (intacttissue, em, antibody)
- APOE (apolipoprotein E): PMID 22637583 (intacttissue, confocal, wb, generic, antibody)
- C1QL1 (complement C1q like 1): PMID 25611509 (intacttissue, em, antibody)
- C1QL2 (complement C1q like 2): PMID 27133466 (intacttissue, em, hires, antibody)
- C1QL3 (complement C1q like 3): PMID 27133466 (intacttissue, hires, antibody)
- CBLN1 (cerebellin 1 precursor): PMID 19250438 (intacttissue, em, antibody)
- LAMA2 (laminin subunit alpha 2): PMID 9396756 (intacttissue, confocal, antibody)
- LAMA4 (laminin subunit alpha 4): PMID 9396756 (intacttissue, confocal, antibody)
- LAMA5 (laminin subunit alpha 5): PMID 9396756 (intacttissue, confocal, antibody)
- LAMB2 (laminin subunit beta 2): PMID 9396756 (intacttissue, confocal, antibody)
- LAMC1 (laminin subunit gamma 1): PMID 9396756 (intacttissue, confocal, antibody)
- LGI1 (leucine rich glioma inactivated 1): PMID 20133599 (intacttissue, cultneuron, em, confocal, generic, antibody)
- NPTX1 (neuronal pentraxin 1): PMID 29024665 (cultneuron, confocal, antibody)
- NPTX2 (neuronal pentraxin 2): PMID 10399937 (intacttissue, cultneuron, em, confocal, ip, overexpression, antibody)
